Organism: Homo sapiens
Source: Harmonizome dataset CCLE Cell Line Gene CNV Profiles
Set type: cell line
Association: gene-cell line associations by copy number variation of gene across cell lines
Measurement: copy number variation by microarray

High copy number (595):
CFAP263, CFAP20, SNORA50A, GNAO1-AS1, ZNF319, ADGRG3, CETP, GOT2, CCL17, MT1JP, MMP15, PLLP, ADGRG5, SETD6, OGFOD1, NDRG4, MIR3935, CIAPIN1, POLR2C, NUDT21, ADGRG1, MT1B, MT1A, SLC12A3, GINS3,
BBS2, CCL22, RSPRY1, NLRC5, DOK4, SPMIP8, PRSS54, AMFR, MT1X, USB1, MT1G, MT1F, MT1E, MT1H, ARL2BP, MT1M, MT1L, MT2A, LOC283856, SNORA46, CNGB1, CES5A, PSME3IP1, GNAO1, SLC38A7,
MT4, HERPUD1, CCDC102A, MT1DP, MT3, KIFC3, KATNB1, MT1IP, COQ9, CPNE2, DRC7, CX3CL1, CAPNS2, LPCAT2, SPATA45, CSNK2A2, MIR138-2, NUP93, CNOT1, NHSL2, APOOP5, SLC6A2, CES1P2, CES1P1, ASB17,
FUBP1, NEXN, MIGA1, ERICH3, MSH4, SNORD45A, SNORD45C, SNORD45B, ACADM, RABGGTB, LHX8, PIGK, FPGT, USP33, MIR548W, PPL, NAV3, SLC44A5, ST6GALNAC3, ZZZ3, ST6GALNAC5, AK5, NAGPA-AS1, TYW3, NAGPA,
ALG1, EEF2KMT, C16orf89, SEC14L5, UBE2U, FPGT-TNNI3K, TNNI3K, CASC16, CRYZ, IRX3, LOC643802, AKTIP, SALL1, TOX3, CNEP1R1, HEATR3, IRX6, MMP2, CRNDE, IRX5, RPGRIP1L, CYLD, NOD2, SNX20, KLK8,
KLK11, KLK9, KLK10, KLK12, CTU1, SIGLEC7, SIGLEC17P, CD33, SIGLECL1, CBLN1, C16orf78, SIGLEC8, LINC00919, LINC02911, NKD1, KLK14, KLK13, SIGLEC9, IGLON5, FTO, ETFB, C19orf84, VSIG10L, LIM2, NKG7,
CLDND2, LOC100129083, SIGLEC10, CEACAM18, TENT4B, MIRLET7E, MIR125A, MIR99B, SPACA6, ADCY7, BRD7, CHD9, N4BP1, LINC01530, SHCBP1, SIGLEC6, SIGLEC12, ZNF423, ZNF766, MIR643, ZNF480, ZNF610, HAS1, FPR1, NETO2,
LOC100507577, SIAH1, LONP2, ZNF175, ABCC12, ABCC11, DNAJA2, PPP2R1A, ZNF611, ZNF600, ZNF83, ZNF528, ZNF880, ZNF137P, ZNF701, SIGLEC5, HDIP1, ZNF836, ORC6, MYLK3, VPS35, GPT2, FPR2, ZNF320, LRRIQ3,
CACTIN, FZR1, CACTIN-AS1, TBXA2R, GIPC3, DOHH, TEKTIP1, MFSD12, HMG20B, PIP5K1C, TJP3, BIRC8, FAM90A27P, PCDH15, ZFR2, RAX2, MRPL54, MATK, APBA3, SMIM24, ZNF534, ZNF160, ZNF577, ZNF808, ZNF816,
MIR637, DAPK3, SNORD37, EEF2, NMRK2, ATCAY, ANKRD26P1, ITFG1, S1PR4, GNA15, GNA11, VN1R4, VN1R2, ZNF845, ZNF677, ZNF765, ZNF525, TLE6, SGTA, SLC39A3, DIRAS1, THOP1, ZNF554, ZNF556, ZNF555,
ZNF77, ZNF57, TLE5, TLE2, ZNF702P, FPR3, ZNF347, ZNF415, ZNF667-AS1, ZNF471, ZNF613, ZNF578, TRAPPC2B, ZNF547, ZNF304, ZNF543, ZNF548, ZBTB7A, PIAS4, NCLN, NFIC, ZNF460, PEG3, PEG3-AS1, MIMT1,
ZNF616, ZNF667, ZNF649, CELF5, ZNF835, SMIM17, LILRP2, ZNF582, TPM3P9, ZNF816-ZNF321P, CES1, ZNF542P, ZNF582-DT, ZNF583, ZIM2, ZNF761, AURKC, ZNF805, ZNF813, ZNF321P, ZFP28, ZNF841, ZNF614, ZNF350, PLS3,
ZNF665, LILRB1, LILRB4, DUXA, ZIM3, NLRP7, NCR1, SF3A2, PLEKHJ1, MIR1227, MIR4321, AMH, PEAK3, OAZ1, JSRP1, ZNF264, LOC146481, FCAR, NLRP5, ZNF470, USP29, EFNA2, FAM174C, LSM7, VSTM1,
TARM1, ZNF28, GADD45B, TIMM13, LMNB2, LILRA1, PCSK4, REEP6, ADAMTSL5, PLK5, MBD3, MEX3D, C19orf25, APC2, DOT1L, NLRP2, LINGO3, OSCAR, ZSCAN5B, GALP, MUM1, MYADM, LOC100130700, ZNF444, ZNF432,
SPPL2B, CIRBP, CIRBP-AS1, DAZAP1, GAMT, UQCR11, ZNF615, ZCCHC12, SLC35D1, DPRX, LILRA2, KIR3DX1, LOC284379, LOC283914, PIN1P1, ZNF628, NAT14, ISOC2, UBE2S, SHISA7, MIR520G, MIR517B, MIR520D, MIR518D, MIR517C,
MIR518A2, MIR516B1, MIR518E, MIR521-1, MIR522, MIR519A1, MIR518A1, MIR527, MIR516A1, MIR520H, LAIR2, NDUFA3, ZNF579, FIZ1, TMPRSS9, ANKRD13C-DT, LRRC40, NDUFS7, IL23R, CACNG6, CACNG8, MIR935, NLRP13, IL12RB2, SBK3,
SBK2, GP6, ZNF787, NLRP4, SERBP1, LRRC7, NEGR1-IT1, NLRP11, NLRP8, MIR1283-2, MIR516A2, C1orf141, LILRA3, TMEM86B, PPP6R1, RPS15, MIR519A2, DOCK11, ZNF71, LONRF3, MIER1, LENG1, TMC4, HNRNPA1P10, CNOT3,
MIR498, MIR1323, MIR512-2, MIR512-1, DNAI4, MIR520E, MIR519E, MIR515-2, MIR515-1, MIR519C, MIR523, MIR517A, MIR525, MIR520C, MIR520A, MIR521-2, MIR519D, MIR520F, MIR526A1, MIR524, MIR518B, MIR518F, MIR518C, MIR520B, MIR526B,
MIR1283-1, MBOAT7, TMEM150B, DEPDC1, RPE65, HSPBP1, MIR186, ZRANB2, ZRANB2-AS1, ZNF331, SSC5D, RPL28, BRSK1, COX6B2, TMEM238, TMEM190, KMT5C, IL11, GARIN5B, MIR526A2, MIR516B2, TFPT, PRPF31, ZNF524, ABHD17A,
BTBD2, ANKRD13C, CTH, TSEN34, CACNG7, PRKCG, NLRP12, MIR373, MIR372, MIR371A, MIR371B, GNG7, ATP5F1D, MIDN, LUZP4, RBMXL3, CDC42EP5, LENG9, LENG8, ZSCAN5A, IL13RA1, TCF3, WDR44, MIR1277, MIR519B,
ZNF865, MIR1262, DIRAS3, LILRB5, WLS, LAIR1, LILRA4, CCDC106, U2AF2, ZNF580, ZNF581, CSNK1G2-AS1, ADAT3, SCAMP4, CSNK1G2, ZNF468, EPS8L1, SRSF11, RDH13, PTGER3, IZUMO4, GADD45A, AP3D1, CBARP, KLF16,
TNNT1, PTPRH, SYT5, TNNI3, DNAAF3, PGRMC1, GPX4, ZNF784, GNG12-AS1, LILRA5, SBNO2, GNG12, ATP8B3, POLRMT, HCN2, FGF22, RNF126, BSG, ARHGAP45, POLR2E, LILRB2, LOC100288123, MIR1909, REXO1, STK11,
RPS9, MOB3A, SLC25A5-AS1, SLC25A5, LRCH2, SEPTIN6, NKRF, ONECUT3, IL13RA2, TTYH1, GZMM, CDC34, KIAA1210, EPN1, KLHL13, CT83, SLC6A14, PRSS57, FSTL3, MIR4752, PHKB, CNN2, PPP1R12C, C2CD4C, MKNK2,
RBL2, MIR766, STEEP1, UBE2A, TMEM259, GRIN3B, MISP, SHC2, PALM, ZRANB2-DT, AGTR2, ABCA7, WDR18, RNF113A, NDUFA1, UPF3B, SOWAHD, RPL39, SNORA69, OR2T34

Low copy number (42):
PPAN, PPAN-P2RY11, YWHAE, AHCYL1, ANGPTL6, HACD2, ZNF883, DNAH8, ZNF490, PRKCA, CDK14, ZNF630, SSX6P, HTRA1, RNF150, HPCAL1, TLCD4-RWDD3, CEP112, LINC01310, SELENOT, H2BW1, PGA3, PGA4, ERBB2, GOLGA6L4,
GRHL2, RBM47, ALK, SLCO1B3, BMP1, LOC440300, GOLGA2P7, DIP2C, NCK2, PSG1, PSG10P, PSG7, PSG6, LOC100289650, PSG11, UPK3BL1, POLR2J2

Gene list: HCC78
